Gene set: Richieri Costa Pereira syndrome
Species: Homo sapiens
Database: Enrichr library Rare Diseases AutoRIF Gene Lists
Set type: genes associated with a disease
Resource: https://amp.pharm.mssm.edu/geneshot/

Genes (9):
EFTUD2, EIF4A3, EMX1, LOX, MAGOH, SF3B4, SNRPB, TXNL4A, UPF3B
